Disease: Fanconi anemia complementation group O
Species: Homo sapiens
Database: Rat Genome Database disease ontology annotations
Description: A Fanconi anemia that has material basis in homozygous mutation in the RAD51C gene on chromosome 17q21-q24.
Identifier: DOID:0111096
Synonyms: FANCO
Parent terms: is a autosomal recessive disease; is a Fanconi anemia
Evidence codes: IAGP association of genotype and phenotype

Genes annotated directly (1):
- RAD51C (RAD51 paralog C): IAGP from ClinVar; IAGP from OMIM; IAGP from ClinVar PMID:12442171; 26 more
